Oryza alta: curated Gene Ontology annotations
Source: UniProt-GOA
Evidence codes: ISS sequence or structural similarity

plastid (cellular component, GO:0009536)
- matK (Maturase): located in, ISS PMID:10588717
